Organism: Drosophila melanogaster
Source: FlyEnrichr library GO Biological Process 2018
Set type: genes annotated to a Gene Ontology biological process

Genes (15):
- AGO1 (Argonaute-1)
- Atx2 (Ataxin-2)
- BOD1 (Biorientation Defective 1)
- Btk (Bruton tyrosine kinase)
- Cep89 (Centrosomal protein 89kDa)
- dnc (dunce)
- DopEcR (Dopamine/Ecdysteroid receptor)
- eas (easily shocked)
- Fmr1 (Fragile X messenger ribonucleoprotein 1)
- for (foraging)
- G9a (G9a)
- me31B (maternal expression at 31B)
- sgg (shaggy)
- simj (simjang)
- wcy (wacky)

Gene set: nonassociative learning (GO:0046958)
